GO term: succinate transport
Species: Escherichia coli K-12
Database: Gene Ontology annotations
Description: The directed movement of succinate, the dianion of ethane dicarboxylic acid, into, out of or within a cell, or between cells, by means of some agent such as a transporter or pore.
Identifier: GO:0015744
Parent terms: is a C4-dicarboxylate transport
Child terms with annotated genes: succinate transmembrane transport (7)
Aspect: biological process
Evidence codes: IBA biological aspect of ancestor; IEA electronic annotation; IMP mutant phenotype

Genes annotated directly (2):
- yjjB (putative succinate exporter YjjB): acts upstream of or within, IMP PMID:28673128 | involved in, IBA; IEA
- yjjP (putative succinate exporter YjjP): acts upstream of or within, IMP PMID:28673128 | involved in, IBA

Further genes annotated to more specific terms (7):
dctA, dcuA, dcuC, dcuB, ttdT, satP, dauA
